Organism: Caenorhabditis elegans
Source: Alliance of Genome Resources disease annotations
Further genes annotated only to more specific terms: 491
Evidence codes: IEA electronic annotation

Associated genes (42):
- aagr-2 (P-type domain-containing protein): marker via orthology, IEA based on Si (Rno)
- acs-13 (Long-chain-fatty-acid--CoA ligase): marker via orthology, IEA based on Acsl1 (Rno)
- mua-6 (Intermediate filament protein ifa-2): marker via orthology, IEA based on Nefl (Rno)
- ntc-1 (Nematocin): marker via orthology, IEA based on Oxt (Rno)
- ntr-1 (G-protein coupled receptors family 1 profile domain-containing protein;Nematocin receptor 1): marker via orthology, IEA based on Oxtr (Rno)
- ntr-2 (Nematocin receptor 2): marker via orthology, IEA based on Oxtr (Rno)
- sto-1 (Band 7 domain-containing protein;Stomatin-1): marker via orthology, IEA based on Nphs2 (Rno)
- sto-3 (Stomatin-3): marker via orthology, IEA based on Nphs2 (Rno)
- sto-5 (Band 7 domain-containing protein): marker via orthology, IEA based on Nphs2 (Rno)
- syg-2 (Nephrin;Synaptogenesis protein syg-2): marker via orthology, IEA based on Nphs1 (Rno)
- ugt-10 (glucuronosyltransferase): marker via orthology, IEA based on Ugt1a1 (Rno)
- ugt-12 (glucuronosyltransferase): marker via orthology, IEA based on Ugt1a1 (Rno)
- ugt-13 (glucuronosyltransferase): marker via orthology, IEA based on Ugt1a1 (Rno)
- ugt-15 (UDP-glucuronosyltransferase): marker via orthology, IEA based on Ugt1a1 (Rno)
- ugt-16 (UDP-glucuronosyltransferase): marker via orthology, IEA based on Ugt1a1 (Rno)
- ugt-17 (glucuronosyltransferase): marker via orthology, IEA based on Ugt1a1 (Rno)
- ugt-18 (UDP-glucuronosyltransferase): marker via orthology, IEA based on Ugt1a1 (Rno)
- ugt-19 (glucuronosyltransferase): marker via orthology, IEA based on Ugt1a1 (Rno)
- ugt-20 (glucuronosyltransferase): marker via orthology, IEA based on Ugt1a1 (Rno)
- ugt-21 (UDP-glucuronosyltransferase): marker via orthology, IEA based on Ugt1a1 (Rno)
- ugt-22 (UDP-glucuronosyltransferase): marker via orthology, IEA based on Ugt1a1 (Rno)
- ugt-23 (UDP-glucuronosyltransferase): marker via orthology, IEA based on Ugt1a1 (Rno)
- ugt-25 (UDP-glucuronosyltransferase): marker via orthology, IEA based on Ugt1a1 (Rno)
- ugt-26 (UDP-glucuronosyltransferase): marker via orthology, IEA based on Ugt1a1 (Rno)
- ugt-27 (UDP-glucuronosyltransferase): marker via orthology, IEA based on Ugt1a1 (Rno)
- ugt-29 (glucuronosyltransferase): marker via orthology, IEA based on Ugt1a1 (Rno)
- ugt-32 (glucuronosyltransferase): marker via orthology, IEA based on Ugt1a1 (Rno)
- ugt-34 (glucuronosyltransferase): marker via orthology, IEA based on Ugt1a1 (Rno)
- ugt-44 (glucuronosyltransferase): marker via orthology, IEA based on Ugt1a1 (Rno)
- ugt-45 (glucuronosyltransferase): marker via orthology, IEA based on Ugt1a1 (Rno)
- ugt-46 (Putative UDP-glucuronosyltransferase ugt-46;glucuronosyltransferase): marker via orthology, IEA based on Ugt1a1 (Rno)
- ugt-47 (Putative UDP-glucuronosyltransferase ugt-47): marker via orthology, IEA based on Ugt1a1 (Rno)
- ugt-48 (Putative UDP-glucuronosyltransferase ugt-48): marker via orthology, IEA based on Ugt1a1 (Rno)
- ugt-49 (UDP-glucuronosyltransferase): marker via orthology, IEA based on Ugt1a1 (Rno)
- ugt-50 (Putative UDP-glucuronosyltransferase ugt-50;UDP-glucuronosyltransferase;glucuronosyltransferase): marker via orthology, IEA based on Ugt1a1 (Rno)
- ugt-61 (UDP-glucuronosyltransferase): marker via orthology, IEA based on Ugt1a1 (Rno)
- ugt-62 (UDP-glucuronosyltransferase): marker via orthology, IEA based on Ugt1a1 (Rno)
- ugt-66 (UDP-glucuronosyltransferase): marker via orthology, IEA based on Ugt1a1 (Rno)
- ugt-67 (glucuronosyltransferase): marker via orthology, IEA based on Ugt1a1 (Rno)
- ugt-7 (glucuronosyltransferase): marker via orthology, IEA based on Ugt1a1 (Rno)
- ugt-8 (glucuronosyltransferase): marker via orthology, IEA based on Ugt1a1 (Rno)
- zag-1 (Zinc finger E-box-binding homeobox protein zag-1): marker via orthology, IEA based on Zeb2 (Rno)

Disease: nutrition disease
An acquired metabolic disease that is characterized by an insufficient intake of food or of certain nutrients, by an inability of the body to absorb and use nutrients, or by overconsumption of certain foods.
Identifier: DOID:374
Synonyms: Nutritional Disorder; nutritional disorders; Nutrition Disorder; nutrition disorders
Parent terms: is a acquired metabolic disease; is a Nutritional and Metabolic Diseases
Child terms with annotated genes: overnutrition (401); Malnutrition (154)
